Transcription factor: ZIC4 (Zic family zinc finger 4)
Species: Homo sapiens
Database: ChEA3 tissue library, lung
Content: genes co-expressed with the factor in samples of this tissue

Co-expressed genes (300):
GABRR1, PABPC1L2B, NKX6-3, AJAP1, AC079355.1, RP11-545A16.3, ZAN, TDRD5, ZIC1, GOLGA8CP, TCP10L3, OTX1, GALNTL6, TOPAZ1, CHRM3, CACNA1S, TTYH1, DRD5P2, TMCO5A, TUBB8, GABRR3, SLC6A2, ZNF648, ROPN1B, TRPC7,
DNAH8, OXGR1, PRLR, COL28A1, AP001425.14, TMEM196, USP17L7, SPATA31D2P, CTAGE14P, MYH4, TBC1D29P, XRCC2, HOXC12, GRAMD4P7, PRR27, ROPN1, REDIC1, ABCD1P5, GABRG1, GRIN2B, SLC6A5, SPPL2C, FAM47C, IL17RD, DUX4L26,
FAM90A2P, TRIM53BP, SLC14A1, GK5, MANSC1, USP49, SOX10, ANHX, RP11-59E19.3, SCN10A, FAM27E3, SEPTIN14, HSPD1P3, CES3, OR6B2, PPP1R1B, FOXD4L5, NPY1R, PTH2R, RNASE10, OR4A14P, CT476828.20, PSG7, TBC1D32, CLPSL1,
UGGT2, CYP2E1, SPTSSB, SPMIP7, LRTM3, TFAP2C, RPL3L, ICE2P2, MTCYBP29, SPATA31E2P, CHRNA4, USH2A, FAM90A24, PKDREJ, MTARC1, KRTAP21-1, HERC2P4, ZPLD1, RP11-308D16.2, CLDN10, LRIT1, RP11-526A4.1, RP11-629F19.1, OR11A1, RP11-402K9.1,
CSHL1, GRHL1, RP11-74M13.4, GLP1R, MEGF10, GLIPR1L2, CRYAA, ANKLE1, FGF3, CDH8, CA5B, OR7E156P, HM190170.1, FOXC1, OR11H6, ZNF285CP, MTND5P23, CECR7, PRELID3BP4, MTCO1P1, LRP1B, GTF2IP13, CHMP1B2P, IL22RA2, PATE4,
TTC7B, BSNDP4, ASNSP6, LINC02898, SHC4, TGM7, SOX8, UTS2B, FERRY3, ATP5F1AP10, RGMA, ST13P14, KCNC4, OR7E140P, RGSL1, AC009299.4, RP11-659P15.2, MED9, DYNAP, RP11-521C20.1, ANKRD26P2, FAF2P1, PPP1R1A, PRSS58, CTC-235G5.2,
IGFL4, MTND2P11, RP11-1360M22.2, OR5L2, RP11-810K23.10, DCLK3, TECRL, CHEK2, MS4A4E, RP11-276H19.4, RP11-407P18.1, RP3-492P14.2, OR4C9P, EPHB3, C7orf33, L2HGDH, CH507-236L23.4, C6orf141, ABCC13, CTC-344H19.6, CYP11B2, GADL1, ARL10, RP13-977E11.1, FDCSP,
EYS, RP11-60C6.3, GOLGA8F, RP11-335L23.2, RP11-382F24.1, MTND4P34, OR4A46P, RP11-61D1.3, OR52E6, RP4-614C10.3, PVALEF, OR4A43P, OR4A18P, CLDN17, CCDC166, CDC27P3, ZNF519, ZDHHC15, MRGPRX4, SYCP1, SLCO1A2, BBS5, ANKRD20A8P, VN1R70P, SLC22A8,
POU6F2, PPP1R26P4, OR4C14P, CMSS1, EPPIN, AC079776.6, AC007115.3, OSBPL9P4, RP11-127H13.1, GYG2P1, RP11-775A1.2, USP17L11, PTCD2P2, OBP2B, PACRGL, RP11-589F4.2, SPC25, RP11-399D15.1, CCDC150, MMP26, CTD-2564P9.3, USP17L18, RESP18, DLGAP2, AC073135.2,
RP4-555N2.4, GSG1, DCHS2, ZKSCAN3, SAPCD2P4, RP11-192H23.4, AC092646.1, DPY19L2P2, FAM90A6P, RP11-983G14.2, ACTRT1, AC006022.4, RP11-603B13.1, FAM47B, AC063976.1, LRRTM4, CPN2, LINC00680, PCARE, HTRA4, TACC1P1, OR9L1P, AC012075.1, SLC22A2, USP17L9P,
CYP4F30P, CT476828.21, CT476828.5, HOXC11, UGT2B26P, ANKRD20A3P, UGT2B25P, CRYBB2P1, ZNF670-ZNF695, AQP5, OR11K2P, IGHEP1, RP11-278L15.3, RP1-272E8.2, CICP18, RP11-983G14.5, EXTL2P1, DTNB, RP11-296C13.1, EEF1DP8, ADGRA1, SCGB1D1, CDC27P1, PDYN, SLITRK2,
TUBA3GP, RAB42P1, OR1G1, LDHAL6CP, SETP15, UGT8, KLHL33, OR9A1P, RP11-321E2.2, CCNB2P1, AC008072.1, ALG11, ABCC12, GPR179, TRIM43CP, NWD2, RP11-449H3.1, XKR4, XKR9, PGBD2, LL0XNC01-221F2.2, AC062016.3, C12orf60, SVOPL, RP11-810K23.6
